Disease: Odontochondrodysplasia 2 with Hearing Loss and Diabetes
Species: Homo sapiens
Database: Rat Genome Database disease ontology annotations
Identifier: DOID:9002545
Synonyms: ODCD2
Parent terms: is a Odontochondrodysplasia; is a Hearing Loss; is a diabetes mellitus
Evidence codes: IAGP association of genotype and phenotype

Genes annotated directly (1):
- MIA3 (MIA SH3 domain ER export factor 3): IAGP from OMIM; IAGP from ClinVar PMID:25741868
